Organism: Mus musculus
Source: Mouse Genome Informatics, Mammalian Phenotype annotations of single-gene genotypes

Genes whose perturbation gives this phenotype (2):
- Kdm6b (KDM1 lysine (K)-specific demethylase 6B): Kdm6b<Gt(XB814)Byg>/Kdm6b<Gt(XB814)Byg> PMID:23103168
- Dbx1 (developing brain homeobox 1): Dbx1<tm1Tmj>/Dbx1<tm1Tmj> PMID:20680010

Phenotype: abnormal pre-Botzinger complex morphology
any structural anomaly of the group of interneurons within the medulla oblongata's ventral respiratory group that are important for the generation of ventilatory (inspiratory) rhythmogenesis
Identifier: MP:0010745
Parent terms: is a abnormal medulla oblongata morphology; is a abnormal parasympathetic system morphology
